# positive regulation of long-term synaptic potentiation

Organism: Homo sapiens
Source: Harmonizome dataset GO Biological Process Annotations 2023
Set type: biological process
Association: gene-biological process associations from curated gene annotations
Measurement: association by literature curation

Any process that activates or increases the frequency, rate or extent of long-term synaptic potentiation. (Gene Ontology, GO_1900273)

Genes (15):
- APP (amyloid beta precursor protein)
- SLC18A3 (solute carrier family 18 member A3)
- LGMN (legumain)
- ZDHHC2 (zDHHC palmitoyltransferase 2)
- AKAP5 (A-kinase anchoring protein 5)
- SHISA7 (shisa family member 7)
- CHRNA7 (cholinergic receptor nicotinic alpha 7 subunit)
- ADCY8 (adenylate cyclase 8)
- SHANK3 (SH3 and multiple ankyrin repeat domains 3)
- RELN (reelin)
- EIF2AK4 (eukaryotic translation initiation factor 2 alpha kinase 4)
- SQSTM1 (sequestosome 1)
- EPHB2 (EPH receptor B2)
- INS (insulin)
- ADCY1 (adenylate cyclase 1)

Link: http://amigo.geneontology.org/amigo/term/GO_1900273
